SPIN1 (Homo sapiens): relations recorded in MSigDB transcription factor motif sets

SPIN1 has its expression controlled by HSF1; HSF2; NF1; SREBF1; TCF3.